Organism: Homo sapiens
Source: Enrichr library CellMarker Augmented 2021
Set type: marker genes of a cell type
Resource: http://biocc.hrbmu.edu.cn/CellMarker/

Genes (102):
IGKV4-1, IGLV3-21, BTLA, IGHA2, IGLC2, IGHV3-33, NCF1B, IGHV4-59, IGLV3-25, IGHV2-70, FCRL1, IGKV1-8, FCRL3, IGLV6-57, IGKV2-24, P2RY10, IGKV2-30, IGKC, IGHV1-2, CD79B, STAP1, IGLV2-23, IGLV3-19, BLNK, MS4A1,
IGKV1D-8, IGKV1-16, IGHG3, IGKV3-15, IGLV4-69, IGLC3, IGLV1-40, NCF1C, TNFRSF17, IGHV3-7, VPREB3, IGHV5-51, IGHV3-15, SPIB, IGLV7-43, IGHV1-46, IGKV1-9, BLK, IGHD, IGHV3-74, IGHV3-53, IGLC7, IGHM, CD24, BANK1,
IGLC1, NCF1, TCL1A, NAPSB, IGHA1, CD79A, SIT1, IGKV2D-29, IGHV3-49, IGHV4-34, IGHV3-48, IGHG4, IGKV1D-39, IGLV8-61, PNOC, IGKV2D-28, IGLV1-47, IGHV4-39, IGKV3-11, IGHV1-69-2, IGHV1-18, MZB1, LILRA4, IGKV1-5, TLR10,
IGHV2-5, IGKV1-17, FCER2, IGLV2-14, IGKV1-27, IGKV3-20, IGLV7-46, JCHAIN, IGHGP, IGHV5-78, IGHV3-11, IGHV3-30, CD19, IGLV5-45, IGLV3-1, CLEC17A, IGHG2, IGLV2-8, PAX5, IGLV1-44, IGHV3-23, IGHG1, IGHV3-21, IGLV2-11, IGKV1-12,
IGLL5, IGKV5-2

Gene list: B cell:Fetal Liver
